# DNA double-strand break processing involved in repair via single-strand annealing

Organism: Sus scrofa
Source: Gene Ontology annotations
Aspect: biological process
Evidence codes: IBA biological aspect of ancestor; IEA electronic annotation

The 5' to 3' exonucleolytic resection of the DNA at the site of the break to form a 3' single-strand DNA overhang that results in the repair of a double strand break via single-strand annealing.

Genes annotated directly (5):
- HELQ (helicase, POLQ like): involved in, IBA; IEA
- RAD52 (RAD52 homolog, DNA repair protein): involved in, IEA
- RBBP8 (RB binding protein 8, endonuclease): involved in, IBA; IEA
- RNF138 (ring finger protein 138): involved in, IBA; IEA
- SLX4 (SLX4 structure-specific endonuclease subunit): involved in, IEA

Identifier: GO:0010792
Parent terms: is a DNA double-strand break processing; part of double-strand break repair via single-strand annealing
